Gene set: PC(14:0/18:3(6Z,9Z,12Z))
Species: Homo sapiens
Database: Harmonizome dataset HMDB Metabolites of Enzymes
Link: http://www.hmdb.ca/metabolites/HMDB07875
Set type: metabolite
Association: protein-metabolite associations by manual literature curation
Measurement: association by literature curation

Genes (77):
ABCB4 APOA5 ARFGAP1 ATP10A ATP10B ATP10D ATP11A ATP11B ATP11C ATP8A1 ATP8A2 ATP8B1 ATP8B2 ATP8B3 ATP8B4 ATP9A BDH1 CEPT1 CHKA CHPT1 CLC LCAT LPCAT1 LPCAT2 LPCAT3
LRAT LYPLA1 LYPLA2 MOGAT2 PCTP PCYT1A PCYT1B PEBP1 PEBP4 PEMT PITPNA PITPNB PITPNM1 PITPNM2 PITPNM3 PLA2G10 PLA2G12A PLA2G12B PLA2G15 PLA2G1B PLA2G2A PLA2G2C PLA2G2D PLA2G2E PLA2G2F
PLA2G3 PLA2G4A PLA2G4B PLA2G4C PLA2G4D PLA2G4E PLA2G4F PLA2G5 PLA2G6 PLB1 PLCD3 PLD1 PLD2 PLD3 PLD4 PLD6 PLSCR1 PLSCR2 PLSCR3 PLSCR4 PLSCR5 PLTP PNPLA6 PTDSS1 SCGB1A1
SGMS1 SGMS2
